Organism: Rattus norvegicus
Source: SMPDB, Enrichment Map gene sets
Note: members projected from human orthologs

Genes (10):
Btg1, Btg2, Ccnd1, Chaf1a, Fgf1, Hoxb9, Ngf, Prmt1, Rb1, Tp53

Pathway: BTG Family Proteins and Cell Cycle Regulation
Identifier: SMP0063773
